Term: Partington syndrome
Species: Homo sapiens
Database: DISEASES (Jensen lab), knowledge channel; confidence from 1 to 5
Description: A syndrome characterized by intellectual disability, focal dystonia of the hands and dysarthria.
Identifier: DOID:14744
Synonyms: mental retardation-dystonic movements-ataxia-seizures syndrome; MRX36; MRXS1; Partington X-linked mental retardation syndrome; PRTS; Russell-Silver-Like Syndrome with Skin Pigmentation
Parent terms: is a syndromic X-linked intellectual disability; is a X-linked recessive disease; is a pigmentation disease; is a visual epilepsy; is a Ataxia

Genes annotated directly (1):
- ARX (aristaless related homeobox): confidence 5, MedlinePlus
